GO term: oligo-1,6-glucosidase activity
Species: Candida albicans SC5314
Database: Gene Ontology annotations
Description: Catalysis of the hydrolysis of (1->6)-alpha-D-glucosidic linkages in some oligosaccharides produced from starch and glycogen by alpha-amylase, and in isomaltose. Releases a free alpha-D-glucose.
Identifier: GO:0004574
Parent terms: is a alpha-glucosidase activity
Aspect: molecular function
Evidence codes: IBA biological aspect of ancestor

Genes annotated directly (2):
- CAALFM_C504940WA (uncharacterized protein): enables, IBA
- MAL2 (oligo-1,6-glucosidase IMA1): enables, IBA
